epidermolysis bullosa
Homo sapiens, Enrichr library OMIM Expanded

Set type: genes associated with a disease
Resource: http://www.omim.org/downloads

Genes (90):
- ADCY1 (adenylate cyclase 1)
- ADCY2 (adenylate cyclase 2)
- ADCY5 (adenylate cyclase 5)
- ADORA2A (adenosine A2a receptor)
- ADRB2 (adrenoceptor beta 2)
- AHR (aryl hydrocarbon receptor)
- AIP (AHR interacting HSP90 co-chaperone)
- AKAP13 (A-kinase anchoring protein 13)
- APC (APC regulator of Wnt signaling pathway)
- ARHGEF4 (Rho guanine nucleotide exchange factor 4)
- ARNT (aryl hydrocarbon receptor nuclear translocator)
- AXIN2 (axin 2)
- BUB1 (BUB1 mitotic checkpoint serine/threonine kinase)
- CAV1 (caveolin 1)
- CAV3 (caveolin 3)
- CCND1 (cyclin D1)
- CDK1 (cyclin dependent kinase 1)
- CDX2 (caudal type homeobox 2)
- CEBPA (CCAAT enhancer binding protein alpha)
- CGA (glycoprotein hormones, alpha polypeptide)
- COL17A1 (collagen type XVII alpha 1 chain)
- COL7A1 (collagen type VII alpha 1 chain)
- CREB1 (cAMP responsive element binding protein 1)
- CREBBP (CREB binding lysine acetyltransferase)
- CRHR1 (corticotropin releasing hormone receptor 1)
- CSNK2A1 (casein kinase 2 alpha 1)
- CSNK2A2 (casein kinase 2 alpha 2)
- CTBP1 (C-terminal binding protein 1)
- CTNNB1 (catenin beta 1)
- CXCR2 (C-X-C motif chemokine receptor 2)
- DRD1 (dopamine receptor D1)
- DRD2 (dopamine receptor D2)
- DSP (desmoplakin)
- EGFR (epidermal growth factor receptor)
- EP300 (EP300 lysine acetyltransferase)
- FOS (Fos proto-oncogene, AP-1 transcription factor subunit)
- FUS (FUS DNA/RNA binding protein)
- GIPC1 (GIPC PDZ domain containing family member 1)
- GNAI2 (G protein subunit alpha i2)
- GNAQ (G protein subunit alpha q)
- GNAS (GNAS complex locus)
- GTF2B (general transcription factor IIB)
- HDAC2 (histone deacetylase 2)
- HMGA2 (high mobility group AT-hook 2)
- HNF1A (HNF1 homeobox A)
- HNF1B (HNF1 homeobox B)
- HNF4A (hepatocyte nuclear factor 4 alpha)
- HSP90AA1 (heat shock protein 90 alpha family class A member 1)
- IGF1R (insulin like growth factor 1 receptor)
- IQGAP1 (IQ motif containing GTPase activating protein 1)
- ITGA6 (integrin subunit alpha 6)
- ITGB4 (integrin subunit beta 4)
- JAK1 (Janus kinase 1)
- JAK2 (Janus kinase 2)
- KPNA2 (karyopherin subunit alpha 2)
- KRT14 (keratin 14)
- KRT5 (keratin 5)
- LAMA3 (laminin subunit alpha 3)
- LAMB3 (laminin subunit beta 3)
- LAMC2 (laminin subunit gamma 2)
- LHB (luteinizing hormone subunit beta)
- LHCGR (luteinizing hormone/choriogonadotropin receptor)
- MEN1 (menin 1)
- MMP1 (matrix metallopeptidase 1)
- NCOR2 (nuclear receptor corepressor 2)
- NFKB1 (nuclear factor kappa B subunit 1)
- NHERF1 (NHERF family PDZ scaffold protein 1)
- NR2F1 (nuclear receptor subfamily 2 group F member 1)
- OPRD1 (opioid receptor delta 1)
- PIK3R1 (phosphoinositide-3-kinase regulatory subunit 1)
- PLAG1 (PLAG1 zinc finger)
- PLEC (plectin)
- POU2F1 (POU class 2 homeobox 1)
- PPARA (peroxisome proliferator activated receptor alpha)
- PPP2CA (protein phosphatase 2 catalytic subunit alpha)
- PRKACA (protein kinase cAMP-activated catalytic subunit alpha)
- PTGIR (prostaglandin I2 receptor)
- PTK2 (protein tyrosine kinase 2)
- PTPN13 (protein tyrosine phosphatase non-receptor type 13)
- PTPRK (protein tyrosine phosphatase receptor type K)
- PTPRU (protein tyrosine phosphatase receptor type U)
- RELA (RELA proto-oncogene, NF-kB subunit)
- RGS18 (regulator of G protein signaling 18)
- SMAD1 (SMAD family member 1)
- STAT3 (signal transducer and activator of transcription 3)
- TFAP2A (transcription factor AP-2 alpha)
- THRA (thyroid hormone receptor alpha)
- TSHB (thyroid stimulating hormone subunit beta)
- TSHR (thyroid stimulating hormone receptor)
- VIPR1 (vasoactive intestinal peptide receptor 1)
